ATP-dependent DNA/DNA annealing activity
Sus scrofa, Gene Ontology annotations

An ATP-dependent activity that facilitates the formation of a complementary double-stranded DNA molecule.

Identifier: GO:0036310
Synonyms: nucleoside-triphosphatase activity involved in DNA annealing
Parent terms: is a ATP-dependent activity, acting on DNA; is a DNA/DNA annealing activity
Aspect: molecular function
Evidence codes: IBA biological aspect of ancestor; IEA electronic annotation; ISS sequence or structural similarity

Genes annotated directly (4):
- RAD54L (RAD54 like): enables, IEA
- ZRANB3 (zinc finger RANBP2-type containing 3): enables, IBA; IEA
- TP53 (tumor protein p53): enables, ISS
- SMARCAL1 (SWI/SNF related, matrix associated, actin dependent regulator of chromatin, subfamily a like 1): enables, IEA
